Organism: Homo sapiens
Source: Rat Genome Database disease ontology annotations
Evidence codes: EXP inferred from experiment; IAGP association of genotype and phenotype; ISS sequence or structural similarity

Genes annotated directly (1):
- GRHPR (glyoxylate and hydroxypyruvate reductase): EXP from CTD; IAGP from ClinVar; IAGP from OMIM; 15 more

Disease: primary hyperoxaluria type 2
A primary hyperoxaluria characterized by elevated urinary excretion of oxalate and L-glycerate, recurrent nephrolithiasis and nephrocalcinosis, and end-stage renal disease that has material basis in homozygous or compound heterozygous mutation in the GRHPR gene on chromosome 9p13.2.
Identifier: DOID:0111671
Synonyms: D-glycerate dehydrogenase deficiency; glyceric aciduria; glyoxylate reductase-hydroxypyruvate reductase deficiency; HP2; L-glyceric aciduria; oxalosis 2
Parent terms: is a primary hyperoxaluria
